Organism: Mus musculus (genes given as human orthologs)
Source: Harmonizome dataset MPO Gene-Phenotype Associations
Set type: phenotype
Association: gene-phenotype associations from phenotyping studies of knockout mice
Measurement: association by various assays depending on phenotype

Genes (32):
ACAN ATR CACNA1S CCN2 CCN3 CISD2 COL1A1 COL2A1 CREB3L2 DNAH11 FBN1 FGF18 FGFR3 FGFRL1 HOXB4 HSPG2 ITPK1 NCKAP1L NF1 NKX2-1 NKX3-2 PDGFA PTCH1 PTHLH PTPN11
RIPPLY2 RYR1 SLC35D1 SOX11 SOX5 TBX18 UNCX

Gene list: abnormal chest morphology
any structural anomaly of the part of the body between the neck and the abdomen (Mammalian Phenotype Ontology, MP_0004134)
Link: http://www.informatics.jax.org/searches/Phat.cgi?id=MP:0004134
